MP_ABNORMAL_MULLER_CELL_MORPHOLOGY
Mus musculus, MSigDB 2026.2.Mm, Mammalian Phenotype Ontology

any structural anomaly of the elongated neuroglial cells that traverse all the layers of the retina and that act as supporting elements

Exact source: MP:0005547

Members (20):
- Adrb2 (adrenergic receptor, beta 2)
- Aipl1 (aryl hydrocarbon receptor-interacting protein-like 1)
- Atoh7 (atonal bHLH transcription factor 7)
- Cbs (cystathionine beta-synthase)
- Cdkn1b (cyclin dependent kinase inhibitor 1B)
- Crb1 (crumbs family member 1, photoreceptor morphogenesis associated)
- Dmd (dystrophin, muscular dystrophy)
- Eml1 (echinoderm microtubule associated protein like 1)
- Fkrp (fukutin related protein)
- Gnat2 (G protein subunit alpha transducin 2)
- Gpr34 (G protein-coupled receptor 34)
- Hes5 (hes family bHLH transcription factor 5)
- Lama1 (laminin, alpha 1)
- Lamb2 (laminin, beta 2)
- Map3k1 (mitogen-activated protein kinase kinase kinase 1)
- Neurod1 (neurogenic differentiation 1)
- Pde6b (phosphodiesterase 6B, cGMP, rod receptor, beta polypeptide)
- Prph2 (peripherin 2)
- Rs1 (retinoschisis (X-linked, juvenile) 1 (human))
- Syne2 (spectrin repeat containing, nuclear envelope 2)
